HOXC13 (homeobox C13)
Homo sapiens, TFLink, small-scale evidence

Targets (2):
- DSG4 (desmoglein 4): inferred by curator [TRRUST]; PMID 29087512, 19683850
- SPI1 (Spi-1 proto-oncogene): inferred by curator [TRRUST]; PMID 18076876, 29087512
